# PMC6945997 F3

Organism: Homo sapiens
Source: Enrichr library PFOCR Pathways 2023
Set type: genes read from a pathway figure of a published paper
Resource: https://pfocr.wikipathways.org/

Genes (11):
TLR3, NOD2, NLK, TH, NLRP3, CARD9, BCL10, MALT1, TLR4, TLR2, RAF1

Study: PMC6945997
